corrinoid adenosyltransferase activity
Pseudomonas aeruginosa PAO1, Gene Ontology annotations

Catalysis of the reaction: 2 ATP + 2 corrinoid + reduced [electron-transfer flavoprotein] = 2 adenosylcorrinoid + 3 H+ + oxidized [electron-transfer flavoprotein] + 2 triphosphate. The corrinoid can be cob(II)yrinate a,c diamide, cob(II)inamide or cob(II)alamin.

Identifier: GO:0008817
Parent terms: is a transferase activity, transferring alkyl or aryl (other than methyl) groups
Aspect: molecular function
Evidence codes: IBA biological aspect of ancestor; IEA electronic annotation

Genes annotated directly (2):
- cobO (cob(I)yrinic acid a,c-diamide adenosyltransferase): enables, IEA
- PA4399 (hypothetical protein): enables, IEA; IBA
